increased thickness of the optic stalk
Xenopus laevis, Xenbase phenotype annotations

An increase in the thickness of the optic stalk.

Identifier: XPO:0103919
Synonyms: thickened optic stalk

Genes whose perturbation gives this phenotype (2):
- atp6v0c.L (ATPase, H+ transporting, lysosomal 16kDa, V0 subunit c L homeolog): mRNA injection PMID:21761475
- atp6v0c.S (ATPase, H+ transporting, lysosomal 16kDa, V0 subunit c S homeolog): mRNA injection PMID:21761475
